Organism: Danio rerio
Source: FishEnrichr library GO Biological Process GeneRIF
Set type: genes linked to the term through PubMed papers that mention both

Genes (15):
- igfbp2a (insulin like growth factor binding protein 2a)
- igf2a (insulin like growth factor 2a)
- tp53bp2a (tumor protein p53 binding protein, 2a)
- ghra (growth hormone receptor a)
- tp53bp2b (tumor protein p53 binding protein, 2b)
- notch1a (notch receptor 1a)
- igf1rb (insulin like growth factor 1b receptor)
- clu (clusterin)
- igfbp1a (insulin like growth factor binding protein 1a)
- igf2b (insulin like growth factor 2b)
- kitlga (kit ligand a)
- egfra (epidermal growth factor receptor a (erythroblastic leukemia viral (v-erb-b) oncogene homolog, avian))
- igf1 (insulin like growth factor 1)
- ghrb (growth hormone receptor b)
- igf1ra (insulin like growth factor 1a receptor)

Set: regulation of insulin-like growth factor receptor signaling pathway (GO:0043567)
